Gtr1-Gtr2 GTPase complex
Schizosaccharomyces pombe, Gene Ontology annotations

A heterodimer GTPase complex. In S. cerevisiae, this complex contains Gtr1p and Gtr2p proteins.

Identifier: GO:1990131
Parent terms: is a GTPase complex
Aspect: cellular component
Evidence codes: EXP inferred from experiment; IBA biological aspect of ancestor; IGI genetic interaction; IPI physical interaction

Genes annotated directly (2):
- gtr1 (Gtr1/RagA G protein Gtr1): part of, EXP PMID:22344254; IPI PMID:29199950; IPI with gtr2 PMID:29199950; IBA
- gtr2 (RagC/D GTPase Gtr2): part of, EXP PMID:22344254; IGI with gtr1 PMID:27227887; IPI PMID:29199950; IPI with gtr1 PMID:29199950; 1 more
